Niemann-Pick C1-like protein 1 (NPC1L1)
Therapeutic Target Database, successful target

Gene: NPC1L1
Synonyms: Niemann-Pick C1 Like 1; NPC1L1
Function: Plays a major role in cholesterol homeostasis. Is critical for the uptake of cholesterol across the plasma membrane of the intestinal enterocyte. Is the direct molecular target of ezetimibe, a drug that inhibits cholesterol absorption. Lack of activity leads to multiple lipid transport defects. The protein may have a function in the transport of multiple lipids and their homeostasis, and may play a critical role in regulating lipid metabolism. Acts as a negative regulator of NPC2 and down- regulates its expression and secretion by inhibiting its maturation and accelerating its degradation.

Drugs by highest clinical status
Approved: Ezetimibe (inhibitor)
Investigative: Ezetimibe-glucuronide (inhibitor)
